Disease: viral pneumonia
Species: Homo sapiens
Database: Alliance of Genome Resources disease annotations
Description: A pneumonia described as an inflammatory illness of the lung commonly caused by viruses such as influenza virus, parainfluenza, adenovirus, rhinovirus, herpes simplex virus, respiratory syncytial virus, hantavirus, and cytomegalovirus.
Identifier: DOID:10533
Synonyms: viral pneumonias
Parent terms: is a pneumonia; is a viral infectious disease
Evidence codes: IAGP association of genotype and phenotype; IEA electronic annotation; IEP expression pattern

Associated genes (6):
- TLR9 (toll like receptor 9): implicated, IAGP PMID:19539691
- CXCL1 (C-X-C motif chemokine ligand 1): marker via orthology, IEA based on Cxcl1 (Rno)
- CXCL2 (C-X-C motif chemokine ligand 2): marker via orthology, IEA based on Cxcl1 (Rno), Cxcl2 (Rno)
- CXCL3 (C-X-C motif chemokine ligand 3): marker via orthology, IEA based on Cxcl1 (Rno)
- CCL11 (C-C motif chemokine ligand 11): marker, IEP PMID:20644177
- CCL4 (C-C motif chemokine ligand 4): marker, IEP PMID:20957032
